# Semaphorin

Organism: Homo sapiens
Source: Harmonizome dataset InterPro Predicted Protein Domain Annotations
Set type: protein domain
Association: protein-protein domain associations by sequence similarity to domain signatures
Measurement: association by computational motif search

Genes (19):
- SEMA3A (semaphorin 3A)
- SEMA3B (semaphorin 3B)
- SEMA3C (semaphorin 3C)
- SEMA3D (semaphorin 3D)
- SEMA3E (semaphorin 3E)
- SEMA3F (semaphorin 3F)
- SEMA3G (semaphorin 3G)
- SEMA4A (semaphorin 4A)
- SEMA4C (semaphorin 4C)
- SEMA4D (semaphorin 4D)
- SEMA4F (ssemaphorin 4F)
- SEMA4G (semaphorin 4G)
- SEMA5A (semaphorin 5A)
- SEMA5B (semaphorin 5B)
- SEMA6A (semaphorin 6A)
- SEMA6B (semaphorin 6B)
- SEMA6C (semaphorin 6C)
- SEMA6D (semaphorin 6D)
- SEMA7A (semaphorin 7A (JohnMiltonHagen blood group))

Link: https://www.ebi.ac.uk/interpro/entry/IPR027231
